# regulation of Rab protein signal transduction

Organism: Homo sapiens
Source: Harmonizome dataset GO Biological Process Annotations 2023
Set type: biological process
Association: gene-biological process associations from curated gene annotations
Measurement: association by literature curation

Any process that modulates the frequency, rate or extent of Rab protein signal transduction. (Gene Ontology, GO_0032483)

Genes (7):
DENND1A, DENND3, DENND4A, DENND4B, DENND4C, ETFA, SGSM3

Link: http://amigo.geneontology.org/amigo/term/GO_0032483
